# ditrans,polycis-polyprenyl diphosphate synthase [(2E,6E)-farnesyl diphosphate specific] activity

Organism: Xenopus laevis
Source: Gene Ontology annotations
Aspect: molecular function
Evidence codes: IEA electronic annotation

Catalysis of the reaction: (2E,6E)-farnesyl diphosphate + n isopentenyl diphosphate = a di-trans,poly-cis-polyprenyl diphosphate + n diphosphate.

Genes annotated directly: enables, IEA (4):
- nus1.L (NUS1, dehydrodolichyl diphosphate synthase subunit L homeolog)
- nus1.S (NUS1, dehydrodolichyl diphosphate synthase subunit S homeolog)
- dhdds.L (dehydrodolichyl diphosphate synthase subunit L homeolog)
- dhdds.S (dehydrodolichyl diphosphate synthase subunit S homeolog)

Identifier: GO:0045547
Synonyms: dehydrodolichyl diphosphate synthase activity
Parent terms: is a prenyl diphosphate synthase activity
